limb morphogenesis
Homo sapiens, Gene Ontology annotations

The process in which the anatomical structures of a limb are generated and organized. A limb is a paired appendage of a tetrapod used for locomotion or grasping.

Identifier: GO:0035108
Parent terms: is a appendage morphogenesis; part of limb development
Child terms with annotated genes: embryonic limb morphogenesis (45); post-embryonic limb morphogenesis (1); forelimb morphogenesis (12); hindlimb morphogenesis (10); limb joint morphogenesis (4); limb bud formation (7)
Aspect: biological process
Evidence codes: IEA electronic annotation; IMP mutant phenotype; ISS sequence or structural similarity

Genes annotated directly (8):
- CIBAR1 (CBY1 interacting BAR domain containing 1): involved in, IMP PMID:30395363
- GLI3 (GLI family zinc finger 3): involved in, IMP PMID:18478223; IMP PMID:9354785
- IQCE (IQ motif containing E): involved in, IMP PMID:28488682
- MEGF8 (multiple EGF like domains 8): involved in, IMP PMID:23063620; IEA
- PCSK5 (proprotein convertase subtilisin/kexin type 5): involved in, ISS PMID:8940009
- PTCH1 (patched 1): involved in, IMP PMID:8681379
- TBX4 (T-box transcription factor 4): involved in, IMP PMID:15106123
- ZNF141 (zinc finger protein 141): involved in, IMP PMID:23160277

Genes annotated directly: involved in, IEA (6):
NFIA, NPR2, PRICKLE1, SALL3, VPS54, ZIC3

Further genes annotated to more specific terms (49):
AFF3, CACNA1C, COL2A1, COL3A1, CREBBP, CTNNB1, CYP26B1, ECE1, FBXW4, FGFR2, HDAC1, HDAC2, HOXA11, IFT122, IHH, INTU, MAP3K20, MBNL1, MSX1, MUSTN1, MYH3, NIPBL, NOG, OSR1, OSR2,
PITX1, PLXNA2, RARG, SALL1, SEMA3C, SHH, SKI, SMAD4, SOX9, SP9, TBX2, TBX3, TBX5, TFAP2A, TFAP2B, TGFB2, TMEM107, TWIST1, WDPCP, WNT3, WNT7A, ZBTB16, ZNF219, ZNF358
